# GO0007528 neuromuscular junction development

Organism: Rattus norvegicus
Source: miEAA, miRWalk GO mature

microRNAs (2):
rno-miR-29b-3p, rno-miR-494-3p
